GTF3A (general transcription factor IIIA)
Homo sapiens, ChEA3 tissue library, osteoblast

Content: genes co-expressed with the factor in samples of this tissue

Co-expressed genes (300):
ATP5PO, MRPL1, RPP30, RPL39L, RBX1, MRPL54, UXT, MRPL27, HAUS1, PSMA2, PXMP2, RPS18, ATP5PD, MRPL51, TMEM126A, MRPL40, RPL32, RPL26L1, ZNHIT3, EXOSC8, CENPQ, RPA3, AC012314.1, AC012314.2, AC012314.3,
AC012314.4, AC012314.5, AC012314.6, SNRPG, PSMB1, TOMM6, POLB, HINT1, NSL1, MRPL47, NDUFB6, RPL39, MRPL18, PSMG2, TMEM14B, COA4, PFDN4, TMEM256, SPA17, SARNP, CCDC167, SF3B5, ENHO, TIMM8B, SMDT1,
ITGB3BP, PSPHP1, COX7B, LSM3, MRPL46, LSM5, GON7, CKS2, CENPM, POLR2G, PCLAF, UQCC2, POLR1H, UQCRQ, OIP5, CKLF, RPS23, COX7A2, NDUFV2, NDUFS6, C16orf95, NUDT1, RPS21, RP11-345J4.5, PECAM1,
DEFA1, NDUFB7, NFU1, EXOSC1, NDUFAF2, BACC1, COX6A1, PTTG1, FRG1, GPR87, TOMM5, HINT2, ELOB, RPL30, BOLA2B, KRABD1, MRPL52, UQCRH, COPS9, NUP35, STRA13, RANGRF, CHAC2, MRPS17, SMIM26,
NDUFB8, UBE2T, ZSWIM7, PPIH, CENPN, EIF3K, MRPS22, RPL41, PHF5A, RPS15A, MRPL48, SURF2, NDUFA6, MAGOHB, TREM2, BLOC1S1, CENPW, NDUFB11, ECSCR, MRPS23, MTHFS, CACYBP, CCDC63, HIKESHI, MAIP1,
COA3, NPM3, MRPS33, ANAPC11, UQCR10, NDUFA13, LRR1, PI3, MNS1, MRPL13, MRPL22, MND1, SPATA24, MRPL39, STX8, ROMO1, PAM16, DGCR6L, FAM229B, PSMG3, DPY30, ARL3, NUP37, RNF181, MRPS15,
POP5, MRPL14, RP11-452G18.2, CWC15, MRPL57, CIAO2B, MRPS28, SNRPD2, TBCA, POP4, FKBP3, SETD9, DCXR, MCTS1, RPS24, RPL34, MRPL33, APOC1, PSMA1, COX7C, SNRPC, DDT, HSCB, COA1, SF3B6,
GPN3, C8orf88, NDUFB5, NDUFS8, PFDN6, TMEM141, FAM216A, CHCHD5, NDUFA2, NUDCD2, ISG20, MRPS18A, COXFA4, TIPIN, RPL29, MED6, S100A8, NDUFB9, PPCDC, MIX23, XTBD1, NAA38, MRPL16, COX6B1, SDHB,
APOO, ZNF593, CMC2, SNRPE, C12orf57, BEX2, CCDC59, POLE4, EXOSC3, EIF3M, FMC1, RPS17, COX4I1, RPL31, UBL5, CDKN3, RAD51C, BOLA2, MDH1, PTRHD1, GADD45GIP1, PARD6A, NDUFA1, MRPS11, SELENOK,
SNRPF, ZMAT5, TEX30, SCNM1, TPRKB, NSMCE2, ZNF695, VCF2, TMEM160, PRPSAP2, GTF2A2, IFT22, LIAS, CISD1, S100A13, HSBP1, TTC1, POLR2I, MRPL53, S100A2, MRPS31, FAU, MLF1, NDUFAB1, MYL6B,
RPS13, ZSCAN16, CCDC51, DEFT1P, TMEM54, KLF17, ZFAND2B, ATP5MG, CIAO2A, COX8A, RPS27, MKKS, TRIAP1, THYN1, TMA7, CCL11, NDUFB4, ASRGL1, BCCIP, LRRC75A, COX5A, RPL37A, MRPL23, RP11-572P18.1, RP11-195F19.5,
MEA1, SERPINB4, MRPL11, RPP21, SNRPD1, SURF1, RPS27A, RGS10, TMEM18, SEC11A, DBI, BAD, SNF8, COX5B, ARL6IP4, CMC1, COX14, SAC3D1, COQ3, CENPS, EEF1E1, CHCHD1, PQBP1, TIMM10, ITGAE
